# mitotic spindle midzone assembly

Organism: Dictyostelium discoideum
Source: Gene Ontology annotations
Aspect: biological process
Evidence codes: IBA biological aspect of ancestor; IMP mutant phenotype

The cell cycle process in which the aggregation, arrangement and bonding together of a set of components forms the spindle midzone.

Genes annotated directly (2):
- DDB_G0280249 (hypothetical protein): acts upstream of or within, IMP PMID:26298292 | involved in, IBA
- DDB_G0284219 (hypothetical protein): involved in, IBA

Identifier: GO:0051256
Synonyms: mitotic spindle midzone biogenesis; mitotic spindle midzone biosynthesis; mitotic spindle midzone formation; spindle midzone assembly involved in mitosis; spindle midzone biogenesis involved in mitosis; spindle midzone formation involved in mitosis
Parent terms: is a spindle midzone assembly; is a mitotic cell cycle process; part of mitotic spindle elongation; part of mitotic spindle assembly
